# GOBP_POLYAMINE_BIOSYNTHETIC_PROCESS

Organism: Homo sapiens
Source: MSigDB 2026.2.Hs, GO biological process

polyamine biosynthetic process

Members (12):
OAZ1, OAZ3, SMS, AZIN1, AZIN2, AMD1, PAOX, ODC1, OAZ2, SMOX, SRM, SAT1

Exact source: GO:0006596
